Organism: Rattus norvegicus
Source: Rat Genome Database disease ontology annotations
Evidence codes: ISO sequence orthology

Genes annotated directly (1):
- Hras (HRas proto-oncogene, GTPase): ISO from CTD PMID:26558449

Further genes annotated to more specific terms (2):
Ramp2, Cd79b

Disease: Splenic Neoplasms
Tumors or cancer of the SPLEEN.
Identifier: DOID:9005343
Synonyms: spleen neoplasm; spleen neoplasms; splenic neoplasm
Parent terms: is a splenic disease; is a Neoplasms by Site
Child terms with annotated genes: spleen cancer (2)
